Organism: Rattus norvegicus
Source: miEAA, GO Annotations indirect mature

microRNAs (8):
- rno-miR-29a-3p
- rno-miR-29c-3p
- rno-miR-140-3p
- rno-miR-497-5p
- rno-miR-17-5p
- rno-miR-298-5p
- rno-miR-24-3p
- rno-miR-29b-3p

microRNA set: synaptic vesicle endocytosis (GO:0048488)
